# HSFX1 (heat shock transcription factor family, X-linked 1)

Organism: Homo sapiens
Source: ChEA3 tissue library, innate immunity
Content: genes co-expressed with the factor in samples of this tissue

Co-expressed genes (300):
TRAJ48, IGLV3-15, DPPA5P1, RP1-50A13.1, KB-1907C4.2, AC006026.12, AC067940.1, SEPTIN14P21, HLA-DQB3, AC010184.1, CTA-221G9.10, ASH2LP1, RP11-366M4.8, RAB19, GCNT2P1, IGHV3-47, CCNG2, RP11-168A11.4, CKS1BP7, RP11-399E6.2, PRL, SPTSSB, TBCEL, UPK2, TEX46,
POLR2KP1, RP11-318G8.1, PABPC1P2, WDR82, KDM3B, LSM14B, RPL12P34, IGKV1OR2-11, IGKV1OR2-9, RCBTB1, SMG6, TRMT112P6, RPL21P47, TRBV10-1, AC006077.4, MAJIN, PPP1R26, CMTM4, RP11-885B4.2, GPR107, HNRNPUL2-BSCL2, PPP1R9B, FAM168B, AHCYL2, IFNL3P1,
NFE2L1, ZSCAN26, ATRN, RPL5P26, ARHGEF17, PHF13, RP1-172N19.4, UBTF, RASSF2, FBXW2, KLHDC10, TP53INP1, RABGAP1, GLIS2, CLSTN1, MYO5BP2, GNAS, NPEPPS, RNF40, RPL23AP31, RAB5B, ARPP19, UNC119B, RPL23AP85, G3BP2,
RPL23AP89, RP11-552O4.2, ZBTB4, IGIP, MAGEE1, EXD2, MORF4L1, PHF2, PPP3R1, PPM1B, SH3PXD2A, SPTAN1, ABL1, C18orf54, RAB23, ARHGAP35, CDK19, SLC35E2B, KIDINS220, GNB1, PPP1R21, MARCKSL1, SERINC1, CKAP5, BTRC,
RNF20, C9orf40, AC096649.1, SIK2, KDM3A, KIF2A, GID8, FRMD4A, MOB1B, MEX3B, GXYLT1, CHD3, RP11-128A6.3, RP11-121C6.4, SOCS7, SESN3, APPL2, MSL1, IGSF3, PUM2, SIRT4, PCBP2, LRRC37A16P, SARM1, SH3BP5L,
ZMAT3, FAM199X, DIPK1A, CNOT6, CNOT12, IDS, SPECC1L, NAV1, IQCE, ZNF217, LDHBP2, GPAM, MYL6BP1, ZFTA, CBX1, FUBP3, HCN3, RP11-403E24.1, MED28P3, ANO8, NOTCH1, XPO7, TNRC18, SLC39A6, DDX42,
ZFP90, IFT54, SLC9A6, DYNLL2, YWHAG, CDC42BPB, MKRN1, RNF38, ZNF664, AKAP11, ZFP1, USP46, MTMR4, CDKN1B, TRAV39, MEX3D, SMC3, HDAC2, CCDC121, AKT1, SNRNP200, WDR47, NUDCD3, PAFAH1B1, PALLD,
TCF3, LIMCH1, SEC14L1, ZNF607, NSD3, AXIN2, PJA2, GLYR1, FAM168A, NUMA1, APBA1, ZNF704, TMEM248, TOP2B, PREPL, ANKS1A, CTPS2, PIP4K2B, EVI5L, ILDR2, ACBD5, B3GAT3P1, GLOD4, USP22, PRKAB2,
GPR45, CAMK1D, ATXN7L3, RCOR3, ZMYM2, NAA40, PFKM, DYNC1H1, COPG2, RPL7AP15, ERC1, ZMYND11, GSE1, UBFD1, PTPN9, ANKRD46, TBC1D14, ANKMY2, LCA5, SOBP, PGK1, UBXN7, INSM1, PIK3R2, DCTN1,
SKI, ENO1, TMCC1, NSD2, GLRX3P2, EIF4A2, NACC2, YWHAZ, BBS2, ATRNL1, ENPP7P10, SLC9D1, STAU2, SOCS5, RP11-232L2.1, MBOAT2, AP2B1, CASD1, ADD1, DHX40, LPIN2, ITSN1, GLS2, ASPNAT, PPP3CB,
DPY19L1, PTPN11, DENND2B, RETREG2, RP11-439K3.4, TMOD2, FBXW11, PRRC2B, TNKS, B3GALNT1, TMEM169, SPIN1, RAB6A, RAP2A, LDB1, DRP2, PRKAR2B, ALG1L10P, BRD3OS, CAMSAP2, TP53BP1, CUL4B, ALKBH5, QKI, ARHGAP39,
ATP2B4, ZBED8, RP11-291O7.1, MAP3K12, RAD21, NUCKS1, BRD8, TM9SF3, RFPL1, LRP6, AC092566.1, CBX3, TRIM37, ZRANB1, GSK3B, SEPTIN11, KIFAP3, ADD2, KCTD3, ZNF322, TRIM32, CHST3, KMT5B, PCNX4, YWHAH
